# Encephalomyelitis autoimmune experimental

Organism: Rattus norvegicus
Source: miEAA, MNDR mature

microRNAs (33):
rno-miR-210-3p, rno-miR-25-3p, rno-miR-146b-5p, rno-miR-7a-5p, rno-miR-128-3p, rno-miR-132-5p, rno-miR-872-5p, rno-miR-92b-3p, rno-miR-127-3p, rno-miR-1-3p, rno-miR-434-3p, rno-miR-218a-5p, rno-miR-181a-5p, rno-miR-541-5p, rno-miR-224-5p, rno-miR-31a-5p, rno-miR-203a-3p, rno-miR-125b-5p, rno-miR-466b-5p, rno-miR-93-5p, rno-miR-199a-3p, rno-miR-369-3p, rno-miR-196c-5p, rno-miR-143-3p, rno-miR-21-5p,
rno-miR-133a-3p, rno-miR-7b, rno-miR-223-3p, rno-miR-146a-5p, rno-miR-181b-5p, rno-miR-132-3p, rno-miR-140-3p, rno-miR-92a-3p
